signaling receptor complex adaptor activity
Rattus norvegicus, Gene Ontology annotations

The binding activity of a molecule that provides a physical support for the assembly of a multiprotein receptor signaling complex.

Identifier: GO:0030159
Synonyms: receptor signaling complex adaptor activity; receptor signaling complex scaffold activity; receptor signaling complex scaffold protein activity; receptor signalling complex adaptor activity; receptor signalling complex scaffold activity
Parent terms: is a signaling adaptor activity
Child terms with annotated genes: transmembrane receptor protein tyrosine kinase adaptor activity (15); synaptic receptor adaptor activity (3)
Aspect: molecular function
Evidence codes: IBA biological aspect of ancestor; IDA direct assay; IEA electronic annotation; IMP mutant phenotype; IPI physical interaction; ISO sequence orthology; ISS sequence or structural similarity; NAS non-traceable author statement

Genes annotated directly (15):
- Shank1 (SH3 and multiple ankyrin repeat domains 1): enables, IDA PMID:10958799
- Pdlim5 (PDZ and LIM domain 5): enables, NAS PMID:8940095
- Rgs14 (regulator of G-protein signaling 14): enables, IDA PMID:19319189
- Gngt1 (G protein subunit gamma transducin 1): enables, IEA
- Grb10 (growth factor receptor bound protein 10): enables, IBA; ISO
- Lat (linker for activation of T cells): enables, IBA; ISO
- Git1 (GIT ArfGAP 1): enables, IMP PMID:12629171
- Nup62 (nucleoporin 62): enables, ISS; ISO
- Cd19 (CD19 molecule): enables, IBA; ISO
- Pick1 (protein interacting with PRKCA 1): enables, IMP PMID:11466413; IPI with RGDID:3395, RGDID:732446 PMID:11466413
- Spata2 (spermatogenesis associated 2): enables, IBA; IEA; ISO
- Grip1 (glutamate receptor interacting protein 1): enables, IDA PMID:10856222; IMP PMID:11931740
- Magi2 (membrane associated guanylate kinase, WW and PDZ domain containing 2): enables, ISS; IBA; ISO
- Gnb1 (G protein subunit beta 1): enables, ISS; IBA
- Gnb3 (G protein subunit beta 3): enables, ISS; IBA

Genes annotated directly: enables, IEA; ISO (4):
- Cdh5 (cadherin 5)
- Crk (CRK proto-oncogene, adaptor protein)
- Shb (SH2 domain containing adaptor protein B)
- Lrrk2 (leucine-rich repeat kinase 2)

Genes annotated directly: enables, IBA (6):
- ENSRNOG00000066938
- Gnb2 (G protein subunit beta 2)
- Gnb4 (G protein subunit beta 4)
- Gnb5 (G protein subunit beta 5)
- Mapk8ip3 (mitogen-activated protein kinase 8 interacting protein 3)
- Spag9 (sperm associated antigen 9)

Genes annotated directly: enables, ISO (5):
- Irs1 (insulin receptor substrate 1)
- Ldlrap1 (low density lipoprotein receptor adaptor protein 1)
- Ptpn11 (protein tyrosine phosphatase, non-receptor type 11)
- Sh2b3 (SH2B adaptor protein 3)
- Sorbs1 (sorbin and SH3 domain containing 1)

Further genes annotated to more specific terms (16):
Dok2, Frs2, Frs3, Gab2, Grb2, Homer2, Irs2, Irs3, Irs4, Pag1, Sh2b1, Sh2b2, Shank3, Shc1, Stap1, Tradd
